Gene set: 15284076-Table2
Species: Homo sapiens
Database: Harmonizome dataset GeneSigDB Published Gene Signatures
Study: PMID:15284076
Link: http://genesigdb.org/genesigdb/signaturedetail.jsp?signatureId=15284076-Table2
Set type: PubMedID
Association: gene-PubMedID associations by PubMedID of publication reporting gene signature
Measurement: association by data aggregation

Genes (27):
ADAR ATP2A2 C3 C5AR1 CALR CTSL DHPS DPF2 GAPDH GGCX GPI HYOU1 IL2RG IRF9 LCP1 LSP1 MSN PDIA6 PGD PRDX4 RAB1A SELENBP1 SIRPA TPSAB1 UBE2D3
UBE2I VAV1
